microRNA set: glycosylceramide catabolic process (GO:0046477)
Species: Mus musculus
Database: miEAA, GO Annotations indirect mature

microRNAs (26):
mmu-miR-129-1-3p, mmu-miR-129-2-3p, mmu-miR-1843a-5p, mmu-miR-1843b-5p, mmu-miR-1896, mmu-miR-193a-3p, mmu-miR-193b-3p, mmu-miR-3057-5p, mmu-miR-3064-5p, mmu-miR-3066-5p, mmu-miR-3085-3p, mmu-miR-3470a, mmu-miR-434-3p, mmu-miR-453, mmu-miR-5103, mmu-miR-546, mmu-miR-592-5p, mmu-miR-665-3p, mmu-miR-669n, mmu-miR-688, mmu-miR-706, mmu-miR-764-3p, mmu-miR-7a-5p, mmu-miR-7b-5p, mmu-miR-871-5p,
mmu-miR-878-3p
